microRNA set: BRD2
Species: Homo sapiens
Database: miEAA, NPInter mature

microRNAs (140):
- hsa-miR-1-3p
- hsa-miR-1207-3p
- hsa-miR-1225-3p
- hsa-miR-1229-3p
- hsa-miR-1237-3p
- hsa-miR-1248
- hsa-miR-1252-5p
- hsa-miR-125b-2-3p
- hsa-miR-1260a
- hsa-miR-1260b
- hsa-miR-1272
- hsa-miR-1276
- hsa-miR-1281
- hsa-miR-1283
- hsa-miR-1293
- hsa-miR-1323
- hsa-miR-1324
- hsa-miR-143-3p
- hsa-miR-146a-3p
- hsa-miR-146b-3p
- hsa-miR-149-3p
- hsa-miR-15b-3p
- hsa-miR-16-2-3p
- hsa-miR-185-3p
- hsa-miR-1909-3p
- hsa-miR-1913
- hsa-miR-1915-3p
- hsa-miR-195-3p
- hsa-miR-200c-3p
- hsa-miR-204-3p
- hsa-miR-206
- hsa-miR-2110
- hsa-miR-2113
- hsa-miR-216a-3p
- hsa-miR-216b-5p
- hsa-miR-296-3p
- hsa-miR-300
- hsa-miR-3065-3p
- hsa-miR-3120-3p
- hsa-miR-3125
- hsa-miR-3126-3p
- hsa-miR-3127-5p
- hsa-miR-3132
- hsa-miR-3136-5p
- hsa-miR-3144-3p
- hsa-miR-3145-3p
- hsa-miR-3148
- hsa-miR-3150a-3p
- hsa-miR-3151-5p
- hsa-miR-3158-3p
- hsa-miR-3165
- hsa-miR-3175
- hsa-miR-3176
- hsa-miR-3179
- hsa-miR-3180-3p
- hsa-miR-3185
- hsa-miR-3194-5p
- hsa-miR-3196
- hsa-miR-3202
- hsa-miR-323a-3p
- hsa-miR-324-3p
- hsa-miR-335-3p
- hsa-miR-33a-3p
- hsa-miR-34a-3p
- hsa-miR-34c-3p
- hsa-miR-361-3p
- hsa-miR-363-3p
- hsa-miR-369-3p
- hsa-miR-371a-3p
- hsa-miR-373-3p
- hsa-miR-374a-3p
- hsa-miR-374b-3p
- hsa-miR-377-3p
- hsa-miR-381-3p
- hsa-miR-409-3p
- hsa-miR-411-3p
- hsa-miR-4267
- hsa-miR-4271
- hsa-miR-4279
- hsa-miR-4283
- hsa-miR-4287
- hsa-miR-4297
- hsa-miR-4302
- hsa-miR-4325
- hsa-miR-449a
- hsa-miR-449b-3p
- hsa-miR-455-3p
- hsa-miR-4770
- hsa-miR-485-3p
- hsa-miR-486-3p
- hsa-miR-491-3p
- hsa-miR-494-3p
- hsa-miR-495-3p
- hsa-miR-504-5p
- hsa-miR-505-3p
- hsa-miR-508-3p
- hsa-miR-513b-5p
- hsa-miR-520d-3p
- hsa-miR-524-3p
- hsa-miR-532-3p
- hsa-miR-545-3p
- hsa-miR-548c-3p
- hsa-miR-548e-3p
- hsa-miR-548m
- hsa-miR-548o-3p
- hsa-miR-548s
- hsa-miR-548u
- hsa-miR-548x-3p
- hsa-miR-551b-3p
- hsa-miR-555
- hsa-miR-570-3p
- hsa-miR-589-3p
- hsa-miR-597-5p
- hsa-miR-601
- hsa-miR-608
- hsa-miR-6088
- hsa-miR-613
- hsa-miR-615-3p
- hsa-miR-616-3p
- hsa-miR-625-3p
- hsa-miR-633
- hsa-miR-641
- hsa-miR-660-5p
- hsa-miR-7-1-3p
- hsa-miR-7-2-3p
- hsa-miR-718
- hsa-miR-759
- hsa-miR-760
- hsa-miR-762
- hsa-miR-765
- hsa-miR-769-3p
- hsa-miR-874-3p
- hsa-miR-877-3p
- hsa-miR-888-3p
- hsa-miR-889-3p
- hsa-miR-890
- hsa-miR-92a-2-5p
- hsa-miR-936
- hsa-miR-938
- hsa-miR-95-3p
